microRNA set: ferroxidase activity (GO:0004322)
Species: Mus musculus
Database: miEAA, GO Annotations indirect mature

microRNAs (10):
- mmu-miR-129-5p
- mmu-miR-141-3p
- mmu-miR-1896
- mmu-miR-200a-3p
- mmu-miR-203-3p
- mmu-miR-3064-5p
- mmu-miR-3085-3p
- mmu-miR-3087-3p
- mmu-miR-3113-5p
- mmu-miR-3470b
